Organism: Homo sapiens
Source: miEAA, miRTarBase mature

microRNAs (22):
- hsa-miR-5693
- hsa-miR-1276
- hsa-miR-34a-5p
- hsa-miR-7850-5p
- hsa-miR-4766-5p
- hsa-miR-8057
- hsa-miR-363-5p
- hsa-miR-1-3p
- hsa-miR-6766-5p
- hsa-miR-6748-5p
- hsa-miR-4483
- hsa-miR-6745
- hsa-miR-6822-3p
- hsa-miR-1293
- hsa-miR-760
- hsa-miR-1261
- hsa-miR-6793-5p
- hsa-miR-299-3p
- hsa-miR-6759-5p
- hsa-miR-6756-5p
- hsa-miR-5004-3p
- hsa-miR-146a-3p

microRNA set: HIST2H3C
